Organism: Mus musculus
Source: miEAA, GO Annotations indirect mature

microRNAs (161):
mmu-miR-16-5p, mmu-miR-106a-5p, mmu-miR-19b-3p, mmu-miR-101a-3p, mmu-miR-802-5p, mmu-let-7b-5p, mmu-miR-3102-5p, mmu-miR-669b-5p, mmu-miR-669c-3p, mmu-miR-20b-5p, mmu-miR-155-5p, mmu-miR-466i-5p, mmu-miR-92a-3p, mmu-miR-5133, mmu-miR-1b-5p, mmu-miR-3058-5p, mmu-miR-466c-5p, mmu-miR-466l-5p, mmu-miR-494-3p, mmu-miR-362-3p, mmu-miR-26a-5p, mmu-miR-363-5p, mmu-miR-466o-5p, mmu-miR-466c-3p, mmu-miR-3076-3p,
mmu-miR-467f, mmu-miR-466m-3p, mmu-miR-466a-3p, mmu-miR-365-3p, mmu-miR-30a-5p, mmu-miR-301b-3p, mmu-miR-182-5p, mmu-miR-186-5p, mmu-miR-5114, mmu-miR-344e-3p, mmu-miR-216a-5p, mmu-miR-410-3p, mmu-miR-148a-3p, mmu-miR-21a-5p, mmu-miR-223-3p, mmu-miR-129-5p, mmu-miR-9-5p, mmu-miR-101b-3p, mmu-miR-3473a, mmu-miR-24-3p, mmu-miR-466n-3p, mmu-miR-466h-5p, mmu-miR-3064-5p, mmu-miR-3106-5p, mmu-miR-214-3p,
mmu-miR-466p-3p, mmu-miR-495-3p, mmu-miR-144-3p, mmu-miR-3475-3p, mmu-miR-466f-5p, mmu-miR-30e-5p, mmu-miR-335-3p, mmu-miR-7b-5p, mmu-miR-136-5p, mmu-miR-758-3p, mmu-miR-1a-3p, mmu-miR-205-5p, mmu-miR-362-5p, mmu-miR-298-5p, mmu-miR-31-5p, mmu-miR-466f-3p, mmu-miR-672-5p, mmu-miR-185-5p, mmu-miR-466m-5p, mmu-miR-760-3p, mmu-miR-149-5p, mmu-miR-466f, mmu-miR-376c-3p, mmu-miR-330-5p, mmu-miR-466k,
mmu-miR-872-5p, mmu-miR-1904, mmu-miR-3473d, mmu-miR-669m-3p, mmu-miR-669m-5p, mmu-miR-741-3p, mmu-miR-23a-5p, mmu-miR-324-3p, mmu-miR-466n-5p, mmu-miR-374b-5p, mmu-miR-344d-3p, mmu-miR-1968-5p, mmu-miR-466o-3p, mmu-miR-27a-3p, mmu-miR-466b-5p, mmu-miR-466j, mmu-miR-20a-5p, mmu-miR-19a-3p, mmu-miR-146a-5p, mmu-miR-26b-5p, mmu-miR-425-5p, mmu-miR-3473c, mmu-miR-466d-3p, mmu-miR-541-5p, mmu-miR-694,
mmu-miR-466b-3p, mmu-miR-126a-5p, mmu-miR-200a-3p, mmu-miR-673-5p, mmu-miR-122-5p, mmu-miR-486a-5p, mmu-miR-152-3p, mmu-miR-369-3p, mmu-miR-466e-3p, mmu-miR-687, mmu-miR-181b-5p, mmu-miR-15a-5p, mmu-miR-34b-5p, mmu-miR-181c-5p, mmu-miR-674-5p, mmu-miR-105, mmu-miR-499-5p, mmu-miR-291a-5p, mmu-miR-666-3p, mmu-miR-5098, mmu-miR-692, mmu-miR-23b-3p, mmu-miR-30c-5p, mmu-miR-712-5p, mmu-miR-882,
mmu-miR-291b-5p, mmu-miR-1839-5p, mmu-miR-466i-3p, mmu-miR-181a-5p, mmu-miR-181d-5p, mmu-miR-30d-5p, mmu-miR-18a-5p, mmu-miR-329-3p, mmu-miR-301a-3p, mmu-miR-466d-5p, mmu-miR-467g, mmu-miR-207, mmu-miR-568, mmu-miR-511-3p, mmu-miR-124-3p, mmu-miR-466q, mmu-miR-696, mmu-miR-17-5p, mmu-miR-1903, mmu-miR-3085-3p, mmu-miR-27b-3p, mmu-miR-297b-3p, mmu-miR-344-3p, mmu-miR-133a-3p, mmu-miR-217-5p,
mmu-miR-669f-3p, mmu-miR-709, mmu-miR-326-3p, mmu-miR-5101, mmu-miR-1192, mmu-miR-876-5p, mmu-miR-544-3p, mmu-miR-182-3p, mmu-miR-590-3p, mmu-miR-340-5p, mmu-miR-200b-3p

microRNA set: negative regulation of neuron projection development (GO:0010977)
